Myocardial late gadolinium enhancement
Homo sapiens, Human Phenotype Ontology gene annotations

Areas of high signal intensity in magnetic resonance imaging of the heart appearing 10 to 15 minutes after injection of the intercellular contrast agent gadolinium.

Identifier: HP:4000004
Synonyms: Delayed myocardial gadolinium enhancement
Parent terms: is a Abnormal cardiac magnetic resonance imaging finding

Genes with this phenotype in their diseases (2):
- NRAP (nebulin related anchoring protein): dilated cardiomopathy 2N (OMIM:621595, 1/1)
- FHOD3 (formin homology 2 domain containing 3): cardiomyopathy, familial hypertrophic, 28 (OMIM:619402, 11/17)
